Cell type: Cancer stem-like cell, Pancreas, Pancreatic Cancer
Species: Homo sapiens
Database: CellMarker 2.0
Papers: Dying tumor cell-derived exosomal miR-194-5p potentiates survival and repopulation of tumor repopulating cells upon radiotherapy in pancreatic cancer. Molecular cancer 2020 (PMID 32228703)
Tissue: Pancreas
Condition: Pancreatic Cancer

Marker genes (1):
- ALDH1A1 (aldehyde dehydrogenase 1 family member A1): experiment (PMID 32228703)
